microRNA set: RRS1
Species: Homo sapiens
Database: miEAA, miRTarBase mature

microRNAs (22):
- hsa-miR-132-3p
- hsa-miR-18a-3p
- hsa-miR-212-3p
- hsa-miR-26b-5p
- hsa-miR-302b-5p
- hsa-miR-302d-5p
- hsa-miR-3614-5p
- hsa-miR-3692-3p
- hsa-miR-374b-5p
- hsa-miR-4272
- hsa-miR-4446-5p
- hsa-miR-4687-3p
- hsa-miR-4704-3p
- hsa-miR-4755-5p
- hsa-miR-4774-3p
- hsa-miR-4783-3p
- hsa-miR-484
- hsa-miR-5006-3p
- hsa-miR-6500-3p
- hsa-miR-6758-3p
- hsa-miR-6883-3p
- hsa-miR-944
